# CHARGE syndrome

Organism: Saccharomyces cerevisiae S288C
Source: Alliance of Genome Resources disease annotations
Evidence codes: IEA electronic annotation

A syndrome that is characterized by a pattern of congenital anomalies including choanal atresia and malformations of the heart, inner ear, and retina.

Associated genes (1):
- CHD1 (chromatin-remodeling ATPase CHD1): implicated via orthology, IEA based on Chd2 (Mmu)

Identifier: DOID:0050834
Synonyms: CHARGE association; CHARGE Association--Coloboma, Heart Anomaly, Choanal Atresia, Retardation, Genital and Ear Anomalies; CHARGE Associations; CHARGE Syndromes; CHD7-RELATED CHARGE SYNDROME; familial CHARGE syndrome
Parent terms: is a syndrome; is a Multiple Abnormalities
